Organism: Homo sapiens
Source: MSigDB 2026.2.Hs, BioCarta pathways

Members (9):
MAPK14 DUSP2 MAPK3 DUSP9 DUSP4 DUSP1 DUSP6 DUSP8 MAPK8

Set: BIOCARTA_DSP_PATHWAY
Regulation of MAP Kinase Pathways Through Dual Specificity Phosphatases
